microRNA set: negative regulation of leukocyte migration
Species: Homo sapiens
Database: miEAA, miRPathDB GO Biological process mature

microRNAs (6):
- hsa-miR-146a-5p
- hsa-miR-148b-3p
- hsa-miR-6740-5p
- hsa-miR-27a-5p
- hsa-miR-126-3p
- hsa-miR-451a
